RPL13
Homo sapiens, Harmonizome dataset Pathway Commons Protein-Protein Interactions

ribosomal protein L13. Ribosomes, the organelles that catalyze protein synthesis, consist of a small 40S subunit and a large 60S subunit. Together these subunits are composed of 4 RNA species and approximately 80 structurally distinct proteins. This gene encodes a ribosomal protein that is a component of the 60S subunit. The protein belongs to the L13E family of ribosomal proteins. It is located in the cytoplasm. This gene is expressed at significantly higher levels in benign breast lesions than in breast carcinomas. Alternatively spliced transcript variants encoding distinct isoforms have been found for this gene. As is typical for genes encoding ribosomal proteins, there are multiple processed pseudogenes of this gene dispersed through the genome. [provided by RefSeq, Jul 2011] (NCBI Entrez Gene Database, 6137)

Link: http://www.ncbi.nlm.nih.gov/gene/6137
Set type: interacting protein
Association: protein-protein associations from low-throughput or high-throughput protein-protein interaction data
Measurement: association by data aggregation

Genes (2082):
RNF2, EHMT1, EIF5B, NIPSNAP1, SRRM1, ALDH3A2, H2AC19, LARP4, GNB4, NELFB, SPCS2, EIF5A2, CPNE3, GEMIN2, NAPA, DDR1, AZGP1, GLA, ATP2A2, CARD10, H1-2, CCDC9, TSR2, SCAF1, HAT1,
IRGQ, PPT1, ECT2, KDM1A, EXOSC10, SRPK1, CHMP2A, KRT31, KRT80, STAT5B, PPP2R5E, TAF12, SRSF1, TUBG1, TF, SNX12, PTGES3, HSPA9, AIMP2, DDX3Y, EIF3H, DHX9, CD81, DNAJB6, MAPKAP1,
QPCTL, KNL1, APRT, HBS1L, UTP18, PARVA, RACK1, ATRX, TGM1, PARP1, FOXK2, NBR1, BCAS2, MAPRE1, ANLN, RDX, EEF2, CDK1, UNC80, WDR6, HSPB1, RARS1, DARS1, COXFA4, ENO2,
MIDEAS, UBA5, NTN1, GUCY2F, FARSA, AFAP1, ARSB, TARS2, CNBP, WRNIP1, NUDT1, SNRPD2, RPS29, LRRC40, NUP188, ARFGEF2, IDS, SURF4, SLC25A11, PPP1CC, DDX19A, GRSF1, MCF2L, GTF3C3, FAM120A,
SPTLC1, TXN, ATP5F1B, CWC15, DRG1, RFT1, PRDX6, RNMT, PRKAG1, XPO6, AKAP8L, KARS1, DICER1, PSMA6, ARGLU1, SLC1A5, DDX47, HNRNPD, TERF2, BLM, PGAM5, RPLP0, PKN1, TCOF1, VAPA,
PKN2, EPS15, SHC1, PRPF39, CHD4, UNC45A, PWP1, ACTN4, DDX23, ECSIT, C8orf33, PHGDH, CEPT1, UBE2M, PRRC2C, CUL4B, AK2, TMED10, KRT8, ATG3, SSR3, RPS3, ATAD3B, NME1, CHD8,
RPL30, RANBP6, SACK1H, AURKA, NAA15, DHCR7, CSK, RAE1, PSMC1, FUBP1, STBD1, NDUFA2, PRKCD, GARS1, ATP5MF, TRIP13, LDLRAP1, MARK4, LYPLA1, RPS18, ABHD12, ATM, PLOD3, SMARCB1, GATAD2B,
CDC27, DCTN1, ZC3H11A, RAP1B, DENND3, SSB, ERBIN, NUDT21, RBM22, ESYT1, FKBP8, IGKV1-5, RIOK1, NCAPH, TIA1, TBC1D15, C3, FBXO22, TEX10, IGKC, TTN, DYNLL1, PSMD5, NAP1L4, AZI2,
YARS1, ATXN2L, SDF4, STAU1, HSPA12A, UMPS, VPS51, HSPA1B, SNRPB2, PCBD1, KRT13, FAR1, HNRNPL, DDX41, TUBB3, VAMP8, FOSL1, PGRMC1, CAVIN3, NOP2, MLLT11, INTS3, ST13, SLK, COPG2,
ALDH18A1, TTC1, CAND1, HNRNPR, HNRNPF, PPIA, PCYOX1, GMPPA, EXOC2, CDC20, SF3B2, RPL35, H2AC7, SPP1, MRPS27, CDKN2AIP, RBBP7, MAPKAPK2, DDX17, HNRNPA1, KIF2A, SNRNP40, CCT8, SEPTIN7, IKBKE,
CUL4A, LZTR1, RAB39A, SH3BP4, MAP7D1, ACP1, STON2, ACADM, IPO9, CKB, STAG2, ACAT1, IGF2BP3, ABCF1, PDCD6IP, SYK, RAB14, TUBB2B, PRKACA, STRBP, RCN2, RAB10, PDE4DIP, PAIP2, FN1,
NABP2, RPS6KA1, GLYR1, DHRS7, MRPS11, EIF3B, SRP9, RBM34, EP400, HIP1R, AARS1, RPL37A, SF3B4, USP10, GAR1, MAPKAPK5, ANKFY1, AFG2A, CTSA, TPR, TKT, ACTG1, ESR1, MET, HSPE1,
COX6C, HYOU1, AURKB, PPIL1, USO1, MLEC, AIFM1, TAF1, M6PR, EIF2B4, SEC23A, EEA1, PRDX4, FIP1L1, ACTA1, SAMHD1, HNRNPM, BSG, ACTR2, AP1B1, TUFM, RPS24, PIK3R1, NCAPD2, CHTOP,
FER, CSTA, HSPA5, ARHGEF1, TENM3, MYL6, BAX, HEBP1, EPHX1, MTHFD1L, AKR7A2, S100A16, SUGT1, CCT3, SND1, CPSF7, MTOR, FASN, DHX16, UBC, RPL35A, LDHA, SSRP1, TBC1D2B, HNRNPA1L2,
EXOSC2, GLUD1, RBMX, TUBA3E, IQGAP3, RPL31, CDC5L, LSM2, ARPC3, RPL26, ACTR3, STIP1, SEC31B, NEDD8, DDX19B, HNRNPA0, SCAP, PPL, ALDH2, RBM7, RRP1, EZR, HSPD1, TTBK2, CNOT10,
PTK2B, VDAC1, NR2F2, ERC1, RNF32-DT, ACTB, RPF2, MAGED1, SYNCRIP, ESYT2, RAB1A, MAX, PSMD1, MRPL43, CWC22, YWHAG, RAB3GAP2, LIMS1, SRSF3, PIAS1, ANAPC7, PSMD13, YWHAH, RPL22, MATR3,
FHOD1, DOK7, RPTN, ACTA2, KTI12, CAPRIN1, SEC11C, PUM1, PIK3R2, PDCD10, SEC23B, PPP6R3, ESD, ATP5ME, KRT6A, YWHAE, YWHAZ, MAPK8, EXOSC6, SFPQ, ILF3, NDUFS3, DAP3, ATG16L1, HNRNPA3,
TBKBP1, NUP88, UCK2, NCCRP1, NUP133, QKI, SHOC2, RAB15, COA6, GNL3, SNRNP27, MRE11, TFRC, RBM14, DST, RUVBL2, PRPF4, SMC4, IPO5, SQSTM1, FOXP1, LAMB2, APOBEC3B, RPS21, PRKCA,
ANAPC1, TAF5L, HSPA7, INTS6, INPPL1, GCN1, RPN1, TCP1, BABAM1, DCD, SHROOM3, LDHAL6A, RCOR1, TTC9C, DDX6, MARS1, SERPINB4, VTA1, H1-1, LMNA, RPL29, TUBB4A, SLC2A1, MAP2K3, ARF1,
ERLIN1, PGAM2, H1-4, SLC25A18, DDX20, EIF3C, MAP1S, RPL36, SPEN, VCP, CCT5, SRPRB, PPIH, SLC25A12, TUBA1A, RPL18, PSMD3, GTF3C4, LUC7L3, ALG1, ATP5PO, ADNP, KIF11, UBN1, DNMT1,
RO60, PSMB2, PPIE, EIF3K, ZC3HC1, MTA2, TWF1, PRKAR1B, KEAP1, CDK3, FYCO1, EEFSEC, LARP4B, TRIM45, RPSA, PPP1CB, DLAT, NDUFAF3, LGMN, ANXA1, SMARCD1, RPS7, GMPS, MAPK14, OSGEP,
CARM1, PRMT1, IQCB1, KBTBD6, GOLGB1, MRPS16, SRRM2, PXN, RXRB, ZNF510, CYB5B, PGK1, PBRM1, EEF1G, DYNC1I2, ACSL5, EEF1A2, CDIPT, YES1, THAP1, SRSF2, PFN2, KRT77, MED16, PRPF8,
NSF, NDUFB4, SNUPN, RBM17, HSPBP1, SRRT, FLII, HTATSF1, HM13, MTA3, HBA2, ALDOC, ASAH1, AAK1, EXOC4, HNRNPDL, ATAD3A, AKAP8, SRSF8, P4HB, RFX5, RRS1, ATP6V1G2, NSUN5, MYO18A,
ZC3H14, DLST, TMED2, YTHDC2, UPF1, UBE2NL, WAPL, NDUFAF4, TUBB4B, MAP2K4, UBA52, DAD1, ACTN1, TNK1, VRK1, ATP5MG, TMX1, IRS4, PPP2R5C, RPS4X, KRT18, OSBPL8, DDOST, GEMIN5, ADRM1,
PABPC1, GPS2, SNRPA1, SNRPG, CDYL, ENO1, ELOB, MTHFD2, SUB1, TEFM, KDELR2, LIMA1, DDX1, MIF, PFN1, TIAL1, NDUFS1, WBP2, TMPO, MOV10, NUP205, RPS17, PYM1, MYH14, HADHA,
UBL4A, BRD4, RPS6KA3, LARS1, STOM, NUF2, LMAN2, RBM39, SLC3A2, CIZ1, GTF3C1, IQGAP2, DIAPH1, PSMD11, RBM45, ACLY, DNAJA1, NUDC, PRPF3, SMARCE1, DHX8, GNB2, FYTTD1, POLR1A, EPS15L1,
SYNE1, EIF1AX, MAP2K2, WDR77, DOCK8, PNKD, BAZ1A, STK10, ELOC, ATP1A1, PSMC5, EIF4E, NXF1, PFKP, TNK2, NCLN, ATG7, EIF3G, PTBP3, SPR, KRT17, PTK2, DNAJA4, RCC1, RBM15,
BCL7C, RPL11, TARS1, AKAP11, NAP1L1, FAM91A1, DPF2, COPB2, HSP90AA2P, NOM1, TNRC6B, MLST8, UBE3C, GFAP, CALML5, LRRC47, MAGOHB, TIMM13, MCM4, H2BC3, TMEM109, ATR, EIF3I, SCO2, MZT2B,
CANX, CLN6, RPS25, FUBP3, TIMM50, RPL12, CLPP, KRT33B, PIAS2, HNRNPU, NUP153, FEN1, ITPK1, MPP2, LMAN1, AP1G1, ILF2, WDFY3, KRT1, EIF3F, DDX46, EIF6, MSH5, CSNK2B, DYNC1LI2,
TARDBP, PIN1, SMARCC1, HDAC6, CCAR1, GYG1, SLC25A5, PICALM, SIK2, EMD, SRSF7, SARS1, ALYREF, SCYL2, STK33, NAT1, MRTO4, PABPN1, EXOC5, AP2S1, SEC11A, PGM3, PDIA6, MTHFD1, MRPS9,
MTAP, RBBP6, USP39, EEF1E1, DDB1, DDX3X, LDHB, HSPA1L, HAX1, CUL2, ARHGEF2, MARK1, DEPDC7, MRPL19, BRD8, AUP1, PSMB1, RANBP9, HARS1, SMC1A, CHP1, SET, SNRPD1, WDR62, KIDINS220,
PSTPIP2, PRR5, RPL23, RPL24, FOXK1, WASF1, ZCCHC8, RANBP2, CDC16, ANXA2, MAP1B, AHCY, DSG4, MED4, EIF2AK2, HMGB1, ELF2, MBD3, GOLGA7, KIF2C, HDAC2, CCT6A, CDC23, VPS33A, TOR1AIP1,
COX17, TFG, YAE1, LENG9, STAB1, LETM2, SYNGR1, EPS8L2, GTF2I, CSNK1A1, MCM5, HNRNPUL2, PEF1, PTPN11, BCAP31, ACTR1A, NFKB1, WIZ, NCOR2, CHLSN, SRSF5, FSCN1, PSIP1, APOE, TNPO1,
DSC2, EIF3A, POP1, AGO1, YTHDF2, CACYBP, THOC2, PRKAA2, ANXA4, FAF1, BCLAF1, WDR11, MLH1, PALM2AKAP2, BUB1B, ANP32A, SEC24A, SDHA, MTREX, AFG3L2, PLRG1, ITGA4, GSDME, MAP1A, POLD1,
LUC7L2, DNAJA2, RASSF5, NOMO3, CBS, PDIA4, YLPM1, RAB7A, SLC7A5, DPM3, ATP5PD, FANCD2, LYAR, EGFR, HSD17B4, CLPX, RAB1B, PGRMC2, GNB1L, MYH9, CAT, SETX, SRP19, RPL7L1, AGO2,
PSMC4, ANKRD17, KLHL12, MACROH2A1, ABCF3, HLA-B, GNAS, IFIH1, NEK1, CBL, CKAP5, UQCRC1, TM9SF2, GP1BB, NUDT16L1, GALK1, ANK2, NEDD4, FTO, LARP1, IMPDH2, POLDIP2, G3BP2, TRUB1, KRT73,
VASP, PSMA7, GAK, COL8A1, EIF2D, TUBB, STK3, PRKAB2, ELP1, ERH, AMPD1, RBM8A, STT3A, RPS8, RBMS2, KHDRBS1, HNRNPAB, PRKN, PRPF6, ERCC6L, MAP2, CTSD, HBZ, SV2A, ALDH1B1,
RCBTB1, RFX1, CLTA, MYO15B, EWSR1, MAP3K1, CCDC124, NUMA1, ORC2, OAT, GRPEL1, PUF60, GSK3A, CUL3, ZNF638, LSM3, DYNC1LI1, DKC1, SRM, HRNR, ATP5PB, SAR1B, ECH1, SCN1A, TTLL12,
RPL17, PIP, BRD7, BZW1, AHNAK, NFX1, SEH1L, PAK4, COPG1, SAP18, SUPV3L1, RBM4B, G3BP1, IRAK1, MYL12A, YWHAQ, AP1G2, PAXIP1, THEM6, ARL2, HBG1, TP53, HMGB2, RFC3, RPS14,
ATP5F1C, ERCC4, RBM28, MLF2, GMDS, EXOSC9, KPNB1, ACIN1, RAB35, SRP54, H2AC1, ENAH, ACOT8, TP53BP1, PRKCI, MDN1, SLC25A1, SEC16A, RPL8, HEATR1, GSPT1, CCT4, PSMD4, PKP1, DDX42,
RBM4, PDHA1, STK4, PAK1, NUP37, SLC25A6, TUBGCP2, GPC4, GIGYF1, ITGA5, ALDOA, CBX3, CPT2, LTV1, CLTCL1, AIMP1, NUP214, TUBA1B, SNX3, CDSN, CBFB, HLTF, PSMB6, MYBBP1A, PRCC,
SMARCA2, EPB41L3, SUMO1, POF1B, PCF11, ABCE1, HADHB, MCM3, FARSB, RBM10, KRT2, KRT10, NCOR1, KIF4A, THRAP3, DNAJC10, DSG1, U2SURP, FAM162A, CAVIN1, ROCK2, SERPINB12, STK24, TUBB2A, UPF2,
SLC37A4, KRT7, SIN3A, PLS3, PRKCZ, RPLP2, GULP1, GTPBP4, MAP3K11, TGM3, RNF130, PAICS, HIP1, VIM, COX4I1, PEBP1, AHSA1, PABPC3, POLR2H, ARID1A, SRSF12, SRPK2, CDC42EP1, ACTC1, RPS6KB2,
ZNF512B, SLC25A33, DEK, RUNX1, H2BC13, CAD, TOP2A, RPL27, BUB3, CCDC47, AP2B1, COPB1, SRI, VDAC2, RPL26L1, GABARAPL2, FMR1, KRT24, HPRT1, HNRNPUL1, NDUFA13, SCRIB, HSP90AB1, MKI67, SLC25A4,
RRP12, SKP1, SPCS3, PCM1, TOMM70, EEF1B2, SMARCA4, XRCC5, PYGB, CLPB, GTF3C6, CAMK1D, SRP72, XPO1, MMS19, RCN1, MYO1B, SPTAN1, NSMAF, AGO3, PHB1, MYCBP2, AKAP9, DSC1, EIF4A3,
YBX1, SENP3, EDC4, LMNB1, COPA, NUCLEOLIN, OPA1, EHMT2, PRMT5, PRDX2, TMEM160, SLC39A7, TOX4, H1-10, EIF4H, EIF4G2, ATP5PF, HBG2, CPSF3, RNPS1, TOP1, DLD, TRA2A, CALR, SRSF10,
NUP155, HDAC5, VCL, SMCHD1, ATG4A, NCK1, RPS27, ITSN2, RANBP1, ACO2, DOK1, DNAH2, ATP1A2, PCNA, LBR, DDX54, RELA, PRDX3, TYMS, NCOA5, KRT6C, RPL18A, DDX21, NOLC1, TAOK1,
TRRAP, UCHL5, CLASP1, UQCRC2, MSH6, TCF3, POLR1C, PES1, MAGEE2, MDH2, SF3A2, PIM1, USP48, PSME3, RSL1D1, CRKL, DNM2, TMC1, KRT16, NCOA7, SF3B1, CUL1, RAD50, PSMD9, HELLS,
COQ8A, METTL13, ARCN1, YY1, DOCK1, RUVBL1, CHD3, RPL34, IMMT, PSMA4, MEMO1, RAB5C, MGME1, HIRA, WDR5, CLINT1, LRRC1, FLCN, EXOC3, TSLIG3A, UBE2N, ILK, KPNA2, RPS15A, SLFN5,
SNRNP70, IGF2BP1, POLE, PDLIM7, FKBP4, SMAP1, EIF4G3, SEC22B, KRT85, SRSF11, RPL4, MYL1, RBBP4, CIRBP, ARG1, KRT14, RPS27L, PRKCSH, SERPINB13, MYO6, U2AF2, SNRPC, EXOSC3, RPL10L, CCT2,
LYZ, PKP3, PRKAR2A, SERPINB3, PTPN23, ANAPC2, LIN7A, LETM1, NIPBL, NIF3L1, TRIM41, LRRC15, TPX2, ITGB4, IGF2BP2, FAU, QPCT, BCKDHA, CLP1, F7, RPS3A, C18orf32, RPS28, TK1, ACTR1B,
MRPL53, GSK3B, HSPA6, SFN, PRKAB1, HSPH1, HNRNPA2B1, HSPA4, STUB1, UBE2L3, H2AC4, HACD3, CPSF6, BAG2, DDX50, NELFCD, FAM186B, DYNC1H1, SRSF9, GSTK1, RPL32, ATP1B3, PSMB5, RPL15, ALDH8A1,
CPSF4, TRA2B, CSNK2A1, ARF5, VTN, ERLIN2, TNFAIP2, SLC16A1, PSMB4, SRP68, IQSEC1, CHCHD6, PFDN2, RTCB, CYFIP2, GNA14, GRWD1, MED12, ARHGEF4, STOML2, NUP160, PPP1CA, GLRX3, MAP3K14, EHD4,
BRI3BP, BTAF1, SNX2, LGALS3BP, NR2C2, NQO1, GATAD2A, RFC2, PHB2, PAN2, NOP58, DNAAF4, RPS9, CNN3, BLVRB, MAD2L1, EPN1, SNRPD3, SMARCAD1, DHRS7B, POLR2A, PNP, MAT2A, CBR3, NUP107,
RAD21, SRSF6, RTRAF, STAT2, MACROD1, HBE1, MTPN, TUBGCP3, PPP2R1B, PRPF40A, RAB21, PDXK, DNAJB11, NSUN2, PSMC3, VPS33B, TBL1XR1, NME2, RPS16, NDUFA8, AKAP1, DOCK7, USP7, RPS12, VPS13D,
HNRNPCL1, RRP1B, BYSL, SERBP1, NIPSNAP2, INTS12, POLR2E, CNP, HP1BP3, MELK, KRR1, CTPS1, KIF21A, IGHG1, MYC, XRN2, EIF2A, RPL38, PSMC2, NAE1, ACSM3, CTNND1, MCM7, KCNH2, PMVK,
NBN, ZNF24, RBM3, RPS6, PRPF19, OLA1, EPRS1, DOCK5, CCNB1, HSP90AA1, NF1, DNAJC11, RPA1, EPPK1, PLK1, CYB5R3, ERAL1, PPFIA1, ANXA7, SMARCC2, PLEC, MAGOH, ERCC1, MTA1, H1-0,
DNAJB5, KLB, ZC3HAV1L, XPOT, KRT15, CAMK2D, PAFAH1B3, H2AX, CHERP, RAB11A, UBE2Q1, SRP14, API5, SON, SLC25A22, NR2F6, ALB, SUPT16H, ZC3H13, SLC25A3, PAK1IP1, BUB1, DIDO1, COX5A, RAC2,
KMT2D, UBL5, CLTC, HDAC1, BMP2K, YTHDC1, S100A9, STAT3, WDR18, MOGS, UTRN, CASC3, CRNKL1, GSN, VPS4A, TMOD3, FLG2, DNAJB12, NUP210, MTDH, PELP1, FLNB, PFKL, NAA38, NONO,
LMO7, CFL1, RPL7, ASPH, MAPK1, GNAI3, LLGL1, PELO, AGRN, HSPA8, TUBGCP4, STMN1, ZMPSTE24, S100A8, TMED9, KRT5, TMEM205, HIGD1A, ZNG1F, TNS2, SERPINH1, COPS3, FTSJ3, RPS23, PTBP2,
FLNA, ATP5F1A, CCNT1, NDUFS7, NDUFA5, MSH2, EIF3L, EIF2S2, KRT82, MACF1, EPB41L5, USP24, RPS5, PARP4, CYCS, CSNK2A2, VAMP3, H2AZ2, CAMKK2, GTF3C2, CAMK2G, SDF2L1, PURA, TECR, RAN,
JUP, YBEY, ABCD3, PABPC4, GABARAP, DAZAP1, BAG4, SAFB, TOMM22, MVP, MCM2, EXOSC1, GABARAPL1, LRWD1, KIFBP, TBL2, CPOX, SFXN1, NEK9, DIMT1, KRT27, THOC1, HSPA4L, SSUH2, HSP90B1,
KRT4, PIGK, RBBP5, MRPS5, DHX30, SF3A1, RPLP1, ANP32B, SNRPE, EIF4A2, TANC2, TANK, GEMIN6, FNIP1, ATXN10, COASY, SEC24B, NDC80, CEP250, AGK, TSR1, TUBA4A, COPE, ZC3H4, PSMA1,
SEC13, LACTB, PIK3R4, BEND5, RAVER1, MYO1C, SSR1, RBM15B, TLN1, IGHM, RANGAP1, QARS, TAF15, RIF1, CPSF1, XRCC6, TRIM28, HNRNPH3, STAT1, SACM1L, CHEK1, PPP3CB, PPP2R1A, BZW2, U2AF1,
ANKHD1, RCC2, DDX39A, MRPS15, H2BC7, EIF4G1, KRT6B, ALKBH7, H4C6, SEC61B, RPS6KA6, PTGS2, MARK3, GPC6, PHLDB2, CCDC85C, KYAT3, GART, DCTN2, DIS3, RPL28, SLIRP, TUT4, PRKAR1A, MYL6B,
ORC3, CALM1, MORF4L2, SLC25A10, PKM, DDX39B, ICAM1, NRG1, DTYMK, H2BC21, SYNJ2BP, GEMIN4, ADAMTSL4, VARS1, HSD17B12, SSBP1, AP2M1, RPS10, PSMA2, CNOT3, CDK9, GPRC5A, KANSL1, GCDH, EBNA1BP2,
CSTF3, HUWE1, TRIP12, WDR33, KRT3, SMC3, NIP7, TRMT1L, SF3B3, HSP90AB2P, TOMM34, CYC1, CNOT1, DNM1L, LUZP2, RRBP1, GAPDH, PACS1, YBX3, SF3A3, SNRNP200, ACOX1, RBM12B, STRAP, SCAF8,
CTTN, PPM1D, EIF2S3, PLCG1, SNW1, PCMT1, TNIK, EXOSC4, FLNC, SRC, RPL36AL, RBPJ, CCT7, SDCBP, HMGA1, DGAT2L7P, UBTF, HK2, TBK1, LRRK2, FANCI, MAD1L1, PCBP2, GTF3C5, DOCK2,
TCERG1, PRKDC, DIAPH3, RPS6KA4, LONP1, RPS2, ZYX, TCF12, GNB3, GTF2B, WDR36, LRRC59, MICOS13, KRT71, PRPH, GPI, AAMP, CHD1L, GRB2, CAPG, HIC2, CPSF2, PFKM, ECPAS, SREK1,
RPL6, XPO5, PDCD6, TUBA1C, NIBAN2, EIF4A1, FUS, SIK3, RPL27A, RFC5, DECR1, TSG101, KHSRP, IGHA1, PDPK1, PCBP1, INTS13, SUMO3, PPP2CA, HDLBP, UBB, APOB, RPL10, ETF1, NEDD1,
TUBB1, EIF2S1, DCC, RICTOR, CAPN1, DHX15, APBB1IP, NOP56, PSMD2, RASSF1, TIMM23, F8, NAT10, ACTL6A, IARS1, CALCOCO2, RACGAP1, RAD18, MBNL1, PRDX1, LRPPRC, IGHG2, LAMP1, P3H1, ATP9A,
GANAB, RFC4, RPS20, BID, RPL21, EIF3D, CDK2, YEATS4, ZBTB7C, UTP3, ZNF326, HNRNPK, ACACA, LGALS7B, LAGE3, HSD17B10, ACTBL2, PCCB, RPS13, CDK12, DUT, RPL19, NPM1, TTK, SMN2,
TNPO3, KPNA1, PTBP1, SNRPF, DHX57, TOP2B, MLKL, SDHB, EEF1A1, SNAPC4, TRIM21, PPP2R2B, NCAPG, YWHAB, UBR5, ANXA11, DDX27, DBN1, CDC73, NACA, PRPF38B, ALDH9A1, MORF4L1, FAF2, RPN2,
POLR3D, TRAFD1, ARFIP1, DDX18, RPL14, YME1L1, RPL3, NDUFS2, IK, EIF5A, CKAP4, C1QBP, UBE2S, EXOC7, DMAP1, CUL5, PSMC6, HNRNPH2, AFDN, TIMMDC1, VCAM1, CDC40, RBMXL2, SLC25A21, ADIPOR1,
GNB1, PTRH2, SART3, RALY, BRD2, TAGLN2, RHBDD2, RNF17, RFC1, PPP2CB, MED12L, H3-4, GYS1, VAT1, SMC2, RPL5, VPS35, SEPTIN9, ATP5MK, GM2A, KRT78, LANCL1, PYGL, SAFB2, EFTUD2,
DAXX, S100A11, RPS26, CAPNS1, CDK4, MAP4, RPL13A, EXOC1, CAPZA1, NKRF, LAS1L, VPS36, MAGED2, AP3B1, CTSH, SEC31A, PPID, SF1, LYPLAL1, PRP4K, ARF4, STAG1, ELAVL1, ARAP1, ATG4B,
FERMT1, TFAM, P4HA2, PSPC1, MAP7, DHX36, IGSF8, RAB6A, SSR4, NQO2, SRPX, PPP6C, IGF2R, THOC6, KRTCAP2, PYCR1, PRKAA1, RAB33B, CYP2C8, SRSF4, CSE1L, NACC1, PSMD6, KIF27, SEC24C,
CTNNA1, CLIC1, AP2A1, SLC25A19, RPS4Y1, INTS8, BRIX1, TRAP1, RPL7A, RAD23A, PLOD1, NCBP1, EEF1D, SEC61A1, MARK2, BCL2L2-PABPN1, RPL10A, HNRNPC, MDM2, RAC1, NFIC, GSTP1, TUBB6, SNRPA, UBAP2L,
HNRNPH1, COPS5, TIMM10, CYP4Z2P, TAF9, DLX4, OXSR1, ARL8A, MRPS14, HSDL2, SGPL1, PDIA3, ATP5F1D, PCCA, CHD7, KRT19, LYPLA2, UFL1, RAB11FIP5, PI4KA, CD2AP, DDX5, RAP2B, TMEM33, CHCHD3,
PHF5A, EHD1, AQR, S100A7, WDR45B, SART1, SMARCA5, MAP1LC3A, PARVB, COPS6, NFKB2, AGL, SPCS1, FLOT1, DSP, CAPZB, KRT9, EIF4E3, IPO7, SPTBN1, CORO1C, TLN2, PRH2, MAP2K7, FXR2,
TPI1, SYMPK, IQGAP1, RPL36A, ETV6, DDX24, FBL, ULK3, DNAJC7, CNOT12, GOLGA2, MCCC2, DNAJB1, PTCD3, RPS11, POGZ, UBR4, PSMD12, RPS19, HK1, GNL2, NUAK1, TUBA3C, SMTN, PRKAG2,
KRT75, FERMT3, NOMO2, H1-3, EIF3E, SERPINB2, FBXL13, RPL23A, POFUT2, GTPBP1, KRT76, SFI1, WASF2, AFG2B, TSN, LGALS1, PNN, IST1, KTN1, DNAJC13, HAUS7, CSTB, EMG1, EIF2B2, HADH,
MAIP1, ETV3, EIF2B1, UBE2C, PDHB, PUM2, SCAMP3, FHL2, SNRPB, NOC3L, INTS1, BOLA2, CHMP4B, MRPS23, KRT35, SLC25A13, DPM1, POLR3E, XAB2, ERP44, EPDR1, VSIG8, GID8, MYO1D, TNPO2,
PPA1, NTPCR, PCNT, NUP93, MRPS22, CYFIP1, RING1
